# dna double-strand break processing

Organism: Homo sapiens
Source: Harmonizome dataset GO Biological Process Annotations 2015
Set type: biological process

The 5' to 3' exonucleolytic resection of the DNA at the site of the break to form a 3' single-strand DNA overhang. (Gene Ontology, GO_0000729)

Genes (9):
BLM DNA2 RAD52 RBBP8 SETMAR SLX4 SMARCAD1 UBE2N UBE2V2

Link: http://amigo.geneontology.org/amigo/term/GO:0000729
